# Hepatic stellate cells, Multiple tissues

Organism: Mus musculus
Source: singleCellBase
Tissue: Multiple tissues

Markers, PMID 32949498 (7):
Aebp1 C1s1 C3 Col1a2 Dcn Serping1 Timp2

Papers: Generation of a p16 Reporter Mouse and Its Use to Characterize and Target p16 high Cells In Vivo
